# GO0005506 iron ion binding

Organism: Mus musculus
Source: miEAA, miRWalk GO mature

microRNAs (25):
mmu-let-7b-5p mmu-miR-122-5p mmu-miR-124-3p mmu-miR-136-5p mmu-miR-146a-5p mmu-miR-149-5p mmu-miR-15a-5p mmu-miR-17-5p mmu-miR-181a-5p mmu-miR-181b-5p mmu-miR-190a-5p mmu-miR-19b-3p mmu-miR-223-3p mmu-miR-24-3p mmu-miR-26a-5p mmu-miR-297a-5p mmu-miR-301b-3p mmu-miR-30e-5p mmu-miR-324-3p mmu-miR-362-5p mmu-miR-503-5p mmu-miR-541-5p mmu-miR-758-3p mmu-miR-7b-5p mmu-miR-9-5p
